Organism: Homo sapiens
Source: miEAA, GO Annotations indirect mature

microRNAs (896):
hsa-let-7c-3p, hsa-let-7c-5p, hsa-miR-1-3p, hsa-miR-103a-3p, hsa-miR-106a-3p, hsa-miR-106a-5p, hsa-miR-106b-5p, hsa-miR-107, hsa-miR-10a-5p, hsa-miR-10b-3p, hsa-miR-10b-5p, hsa-miR-1179, hsa-miR-1182, hsa-miR-1185-1-3p, hsa-miR-1185-2-3p, hsa-miR-1197, hsa-miR-1207-3p, hsa-miR-1207-5p, hsa-miR-122-5p, hsa-miR-1226-5p, hsa-miR-1227-5p, hsa-miR-122b-3p, hsa-miR-1233-5p, hsa-miR-1236-3p, hsa-miR-1237-3p,
hsa-miR-124-3p, hsa-miR-1247-3p, hsa-miR-1248, hsa-miR-1249-3p, hsa-miR-1249-5p, hsa-miR-1256, hsa-miR-1258, hsa-miR-125a-5p, hsa-miR-125b-5p, hsa-miR-1262, hsa-miR-1266-5p, hsa-miR-1267, hsa-miR-1271-3p, hsa-miR-1271-5p, hsa-miR-1273h-5p, hsa-miR-1277-5p, hsa-miR-128-1-5p, hsa-miR-128-2-5p, hsa-miR-128-3p, hsa-miR-1285-3p, hsa-miR-1287-5p, hsa-miR-1288-3p, hsa-miR-129-5p, hsa-miR-1295a, hsa-miR-1296-3p,
hsa-miR-1296-5p, hsa-miR-1297, hsa-miR-1299, hsa-miR-1303, hsa-miR-1304-3p, hsa-miR-130a-5p, hsa-miR-130b-3p, hsa-miR-1321, hsa-miR-1323, hsa-miR-1324, hsa-miR-133a-3p, hsa-miR-133b, hsa-miR-1343-3p, hsa-miR-137-3p, hsa-miR-140-3p, hsa-miR-141-3p, hsa-miR-141-5p, hsa-miR-143-3p, hsa-miR-143-5p, hsa-miR-144-5p, hsa-miR-145-3p, hsa-miR-145-5p, hsa-miR-146a-5p, hsa-miR-146b-5p, hsa-miR-1470,
hsa-miR-148a-3p, hsa-miR-148b-3p, hsa-miR-149-3p, hsa-miR-149-5p, hsa-miR-150-5p, hsa-miR-152-3p, hsa-miR-1537-5p, hsa-miR-1538, hsa-miR-154-3p, hsa-miR-155-3p, hsa-miR-155-5p, hsa-miR-15a-3p, hsa-miR-15a-5p, hsa-miR-15b-5p, hsa-miR-16-5p, hsa-miR-17-5p, hsa-miR-181a-5p, hsa-miR-181b-5p, hsa-miR-181c-3p, hsa-miR-181c-5p, hsa-miR-181d-5p, hsa-miR-182-5p, hsa-miR-1825, hsa-miR-1827, hsa-miR-183-5p,
hsa-miR-186-3p, hsa-miR-186-5p, hsa-miR-18a-3p, hsa-miR-18a-5p, hsa-miR-18b-5p, hsa-miR-1908-5p, hsa-miR-1909-5p, hsa-miR-190a-3p, hsa-miR-191-3p, hsa-miR-1910-3p, hsa-miR-1915-3p, hsa-miR-193a-3p, hsa-miR-193b-3p, hsa-miR-193b-5p, hsa-miR-194-3p, hsa-miR-194-5p, hsa-miR-195-5p, hsa-miR-196a-5p, hsa-miR-197-3p, hsa-miR-1972, hsa-miR-1976, hsa-miR-198, hsa-miR-199a-5p, hsa-miR-199b-5p, hsa-miR-19a-3p,
hsa-miR-19b-3p, hsa-miR-200a-3p, hsa-miR-200b-3p, hsa-miR-200c-3p, hsa-miR-202-3p, hsa-miR-2054, hsa-miR-20a-5p, hsa-miR-20b-5p, hsa-miR-21-3p, hsa-miR-21-5p, hsa-miR-211-3p, hsa-miR-2110, hsa-miR-212-3p, hsa-miR-214-3p, hsa-miR-214-5p, hsa-miR-215-3p, hsa-miR-216a-3p, hsa-miR-216a-5p, hsa-miR-218-5p, hsa-miR-219b-3p, hsa-miR-22-3p, hsa-miR-223-3p, hsa-miR-224-3p, hsa-miR-224-5p, hsa-miR-2277-3p,
hsa-miR-2355-5p, hsa-miR-2392, hsa-miR-23a-3p, hsa-miR-23b-3p, hsa-miR-23c, hsa-miR-24-3p, hsa-miR-2467-3p, hsa-miR-25-3p, hsa-miR-25-5p, hsa-miR-26a-5p, hsa-miR-26b-5p, hsa-miR-27a-3p, hsa-miR-27b-3p, hsa-miR-27b-5p, hsa-miR-2909, hsa-miR-296-5p, hsa-miR-298, hsa-miR-299-3p, hsa-miR-29a-3p, hsa-miR-29b-1-5p, hsa-miR-29b-2-5p, hsa-miR-29b-3p, hsa-miR-29c-3p, hsa-miR-302a-3p, hsa-miR-302b-3p,
hsa-miR-302c-3p, hsa-miR-302c-5p, hsa-miR-302d-3p, hsa-miR-302e, hsa-miR-302f, hsa-miR-3064-5p, hsa-miR-30a-3p, hsa-miR-30b-3p, hsa-miR-30c-1-3p, hsa-miR-30c-2-3p, hsa-miR-30c-5p, hsa-miR-30d-3p, hsa-miR-30e-3p, hsa-miR-31-5p, hsa-miR-3116, hsa-miR-3121-3p, hsa-miR-3122, hsa-miR-3125, hsa-miR-3127-3p, hsa-miR-3130-5p, hsa-miR-3133, hsa-miR-3135b, hsa-miR-3141, hsa-miR-3149, hsa-miR-3150b-3p,
hsa-miR-3151-5p, hsa-miR-3152-3p, hsa-miR-3153, hsa-miR-3154, hsa-miR-3156-5p, hsa-miR-3157-3p, hsa-miR-3157-5p, hsa-miR-3158-5p, hsa-miR-3159, hsa-miR-3163, hsa-miR-3171, hsa-miR-3173-3p, hsa-miR-3179, hsa-miR-3182, hsa-miR-3183, hsa-miR-3184-3p, hsa-miR-3185, hsa-miR-3187-3p, hsa-miR-3187-5p, hsa-miR-3190-5p, hsa-miR-3192-5p, hsa-miR-3197, hsa-miR-3199, hsa-miR-32-5p, hsa-miR-3202,
hsa-miR-320a-3p, hsa-miR-323a-3p, hsa-miR-324-5p, hsa-miR-325, hsa-miR-328-3p, hsa-miR-328-5p, hsa-miR-329-3p, hsa-miR-331-3p, hsa-miR-335-3p, hsa-miR-335-5p, hsa-miR-338-3p, hsa-miR-339-5p, hsa-miR-340-3p, hsa-miR-345-3p, hsa-miR-34a-3p, hsa-miR-34b-3p, hsa-miR-34c-3p, hsa-miR-3529-3p, hsa-miR-3609, hsa-miR-3612, hsa-miR-3613-3p, hsa-miR-3614-5p, hsa-miR-3616-3p, hsa-miR-3617-5p, hsa-miR-3619-3p,
hsa-miR-362-3p, hsa-miR-3622a-3p, hsa-miR-3622a-5p, hsa-miR-3622b-3p, hsa-miR-3622b-5p, hsa-miR-363-3p, hsa-miR-3651, hsa-miR-3652, hsa-miR-3657, hsa-miR-365a-5p, hsa-miR-365b-5p, hsa-miR-3660, hsa-miR-3663-5p, hsa-miR-3664-3p, hsa-miR-3664-5p, hsa-miR-3665, hsa-miR-3667-3p, hsa-miR-367-3p, hsa-miR-3672, hsa-miR-3678-3p, hsa-miR-3679-3p, hsa-miR-3680-3p, hsa-miR-3681-3p, hsa-miR-3686, hsa-miR-3689a-3p,
hsa-miR-3689b-3p, hsa-miR-3689c, hsa-miR-3689d, hsa-miR-3691-3p, hsa-miR-3692-5p, hsa-miR-3714, hsa-miR-371a-5p, hsa-miR-371b-5p, hsa-miR-372-3p, hsa-miR-372-5p, hsa-miR-373-3p, hsa-miR-373-5p, hsa-miR-374c-5p, hsa-miR-375-3p, hsa-miR-377-3p, hsa-miR-377-5p, hsa-miR-378a-5p, hsa-miR-379-3p, hsa-miR-383-3p, hsa-miR-3910, hsa-miR-3912-5p, hsa-miR-3913-3p, hsa-miR-3913-5p, hsa-miR-3916, hsa-miR-3919,
hsa-miR-3924, hsa-miR-3926, hsa-miR-3927-3p, hsa-miR-3929, hsa-miR-3935, hsa-miR-3937, hsa-miR-3941, hsa-miR-3942-3p, hsa-miR-3973, hsa-miR-411-5p, hsa-miR-421, hsa-miR-424-5p, hsa-miR-4253, hsa-miR-4257, hsa-miR-4262, hsa-miR-4270, hsa-miR-4271, hsa-miR-4275, hsa-miR-4277, hsa-miR-4279, hsa-miR-4282, hsa-miR-4284, hsa-miR-4286, hsa-miR-4287, hsa-miR-4289,
hsa-miR-429, hsa-miR-4290, hsa-miR-4292, hsa-miR-4311, hsa-miR-4317, hsa-miR-4318, hsa-miR-4319, hsa-miR-432-5p, hsa-miR-4327, hsa-miR-4328, hsa-miR-4329, hsa-miR-433-5p, hsa-miR-4421, hsa-miR-4422, hsa-miR-4423-3p, hsa-miR-4428, hsa-miR-4430, hsa-miR-4433a-3p, hsa-miR-4435, hsa-miR-4436a, hsa-miR-4441, hsa-miR-4446-5p, hsa-miR-4448, hsa-miR-4450, hsa-miR-4453,
hsa-miR-4455, hsa-miR-4465, hsa-miR-4469, hsa-miR-4474-3p, hsa-miR-4475, hsa-miR-4476, hsa-miR-4477b, hsa-miR-4478, hsa-miR-448, hsa-miR-4481, hsa-miR-4482-3p, hsa-miR-4482-5p, hsa-miR-4487, hsa-miR-4491, hsa-miR-449a, hsa-miR-449b-3p, hsa-miR-4502, hsa-miR-4505, hsa-miR-450a-1-3p, hsa-miR-450b-5p, hsa-miR-4510, hsa-miR-4514, hsa-miR-4518, hsa-miR-451a, hsa-miR-4524a-3p,
hsa-miR-4524a-5p, hsa-miR-4524b-3p, hsa-miR-4524b-5p, hsa-miR-4526, hsa-miR-4529-5p, hsa-miR-4530, hsa-miR-4534, hsa-miR-4537, hsa-miR-4538, hsa-miR-4539, hsa-miR-454-3p, hsa-miR-455-3p, hsa-miR-455-5p, hsa-miR-4635, hsa-miR-4639-3p, hsa-miR-4640-5p, hsa-miR-4645-5p, hsa-miR-4649-3p, hsa-miR-4649-5p, hsa-miR-4650-5p, hsa-miR-4652-3p, hsa-miR-4653-3p, hsa-miR-4657, hsa-miR-4662a-5p, hsa-miR-4666b,
hsa-miR-4667-3p, hsa-miR-4668-3p, hsa-miR-4668-5p, hsa-miR-4669, hsa-miR-4673, hsa-miR-4676-5p, hsa-miR-4684-5p, hsa-miR-4685-3p, hsa-miR-4687-3p, hsa-miR-4688, hsa-miR-4691-3p, hsa-miR-4692, hsa-miR-4693-5p, hsa-miR-4694-3p, hsa-miR-4694-5p, hsa-miR-4695-3p, hsa-miR-4695-5p, hsa-miR-4697-3p, hsa-miR-4700-3p, hsa-miR-4701-3p, hsa-miR-4701-5p, hsa-miR-4709-3p, hsa-miR-4710, hsa-miR-4712-3p, hsa-miR-4712-5p,
hsa-miR-4716-5p, hsa-miR-4717-5p, hsa-miR-4719, hsa-miR-4721, hsa-miR-4722-3p, hsa-miR-4722-5p, hsa-miR-4723-3p, hsa-miR-4723-5p, hsa-miR-4724-5p, hsa-miR-4725-3p, hsa-miR-4726-3p, hsa-miR-4726-5p, hsa-miR-4728-5p, hsa-miR-4730, hsa-miR-4731-5p, hsa-miR-4732-3p, hsa-miR-4735-3p, hsa-miR-4736, hsa-miR-4738-3p, hsa-miR-4738-5p, hsa-miR-4739, hsa-miR-4740-3p, hsa-miR-4743-3p, hsa-miR-4745-3p, hsa-miR-4745-5p,
hsa-miR-4747-5p, hsa-miR-4753-5p, hsa-miR-4755-5p, hsa-miR-4756-3p, hsa-miR-4756-5p, hsa-miR-4760-5p, hsa-miR-4761-3p, hsa-miR-4761-5p, hsa-miR-4762-3p, hsa-miR-4763-3p, hsa-miR-4766-5p, hsa-miR-4768-3p, hsa-miR-4773, hsa-miR-4776-5p, hsa-miR-4777-5p, hsa-miR-4778-5p, hsa-miR-4779, hsa-miR-4780, hsa-miR-4781-3p, hsa-miR-4782-5p, hsa-miR-4784, hsa-miR-4786-5p, hsa-miR-4787-5p, hsa-miR-4794, hsa-miR-4796-3p,
hsa-miR-4797-3p, hsa-miR-4797-5p, hsa-miR-4802-5p, hsa-miR-4803, hsa-miR-483-5p, hsa-miR-484, hsa-miR-485-5p, hsa-miR-486-3p, hsa-miR-487a-3p, hsa-miR-488-3p, hsa-miR-489-3p, hsa-miR-491-5p, hsa-miR-493-5p, hsa-miR-497-5p, hsa-miR-498-5p, hsa-miR-5000-3p, hsa-miR-5000-5p, hsa-miR-5002-3p, hsa-miR-5006-3p, hsa-miR-5007-5p, hsa-miR-500b-3p, hsa-miR-5011-3p, hsa-miR-5011-5p, hsa-miR-502-3p, hsa-miR-503-5p,
hsa-miR-504-3p, hsa-miR-505-3p, hsa-miR-505-5p, hsa-miR-506-3p, hsa-miR-507, hsa-miR-508-3p, hsa-miR-5089-5p, hsa-miR-5093, hsa-miR-5094, hsa-miR-5100, hsa-miR-512-3p, hsa-miR-512-5p, hsa-miR-513a-5p, hsa-miR-513c-5p, hsa-miR-514a-3p, hsa-miR-514b-3p, hsa-miR-514b-5p, hsa-miR-515-5p, hsa-miR-516b-5p, hsa-miR-5189-3p, hsa-miR-5189-5p, hsa-miR-518a-5p, hsa-miR-518d-5p, hsa-miR-518e-5p, hsa-miR-518f-5p,
hsa-miR-5192, hsa-miR-5195-3p, hsa-miR-5196-5p, hsa-miR-5197-3p, hsa-miR-5197-5p, hsa-miR-519a-3p, hsa-miR-519a-5p, hsa-miR-519b-3p, hsa-miR-519b-5p, hsa-miR-519c-3p, hsa-miR-519c-5p, hsa-miR-519d-3p, hsa-miR-519d-5p, hsa-miR-519e-5p, hsa-miR-520a-3p, hsa-miR-520a-5p, hsa-miR-520b-3p, hsa-miR-520c-3p, hsa-miR-520c-5p, hsa-miR-520d-3p, hsa-miR-520e-3p, hsa-miR-520f-3p, hsa-miR-520g-3p, hsa-miR-520h, hsa-miR-522-3p,
hsa-miR-522-5p, hsa-miR-523-5p, hsa-miR-525-5p, hsa-miR-526a-5p, hsa-miR-526b-3p, hsa-miR-526b-5p, hsa-miR-527, hsa-miR-541-3p, hsa-miR-541-5p, hsa-miR-543, hsa-miR-544a, hsa-miR-544b, hsa-miR-545-5p, hsa-miR-548a-5p, hsa-miR-548ab, hsa-miR-548ad-5p, hsa-miR-548ae-3p, hsa-miR-548ae-5p, hsa-miR-548ah-3p, hsa-miR-548ah-5p, hsa-miR-548aj-3p, hsa-miR-548ak, hsa-miR-548am-3p, hsa-miR-548am-5p, hsa-miR-548ap-5p,
hsa-miR-548aq-3p, hsa-miR-548aq-5p, hsa-miR-548ar-5p, hsa-miR-548as-5p, hsa-miR-548at-5p, hsa-miR-548au-5p, hsa-miR-548aw, hsa-miR-548ay-5p, hsa-miR-548b-5p, hsa-miR-548bb-5p, hsa-miR-548c-3p, hsa-miR-548c-5p, hsa-miR-548d-5p, hsa-miR-548h-5p, hsa-miR-548i, hsa-miR-548j-3p, hsa-miR-548j-5p, hsa-miR-548o-3p, hsa-miR-548o-5p, hsa-miR-548p, hsa-miR-548s, hsa-miR-548w, hsa-miR-548x-3p, hsa-miR-548y, hsa-miR-550a-3-5p,
hsa-miR-550a-5p, hsa-miR-551b-5p, hsa-miR-553, hsa-miR-557, hsa-miR-5571-5p, hsa-miR-5580-3p, hsa-miR-5580-5p, hsa-miR-5582-5p, hsa-miR-5584-3p, hsa-miR-5584-5p, hsa-miR-5586-5p, hsa-miR-5589-5p, hsa-miR-559, hsa-miR-561-3p, hsa-miR-562, hsa-miR-5693, hsa-miR-5695, hsa-miR-5697, hsa-miR-5698, hsa-miR-5699-3p, hsa-miR-5701, hsa-miR-5702, hsa-miR-5704, hsa-miR-5706, hsa-miR-574-3p,
hsa-miR-575, hsa-miR-5787, hsa-miR-583, hsa-miR-584-3p, hsa-miR-588, hsa-miR-589-5p, hsa-miR-590-3p, hsa-miR-593-3p, hsa-miR-603, hsa-miR-605-3p, hsa-miR-606, hsa-miR-6076, hsa-miR-6077, hsa-miR-6079, hsa-miR-6083, hsa-miR-6086, hsa-miR-6089, hsa-miR-609, hsa-miR-612, hsa-miR-6125, hsa-miR-6127, hsa-miR-6128, hsa-miR-6129, hsa-miR-6130, hsa-miR-6131,
hsa-miR-6132, hsa-miR-6133, hsa-miR-615-3p, hsa-miR-616-5p, hsa-miR-6165, hsa-miR-619-5p, hsa-miR-623, hsa-miR-627-3p, hsa-miR-627-5p, hsa-miR-628-3p, hsa-miR-633, hsa-miR-641, hsa-miR-642a-5p, hsa-miR-646, hsa-miR-647, hsa-miR-649, hsa-miR-6499-3p, hsa-miR-650, hsa-miR-6500-3p, hsa-miR-6504-3p, hsa-miR-6504-5p, hsa-miR-6506-5p, hsa-miR-6508-3p, hsa-miR-651-3p, hsa-miR-6510-5p,
hsa-miR-6511a-3p, hsa-miR-6511a-5p, hsa-miR-6511b-3p, hsa-miR-6513-5p, hsa-miR-6514-3p, hsa-miR-6515-3p, hsa-miR-6516-5p, hsa-miR-652-3p, hsa-miR-653-5p, hsa-miR-654-5p, hsa-miR-655-3p, hsa-miR-657, hsa-miR-660-5p, hsa-miR-661, hsa-miR-663a, hsa-miR-664a-5p, hsa-miR-665, hsa-miR-670-5p, hsa-miR-671-5p, hsa-miR-6716-5p, hsa-miR-6721-5p, hsa-miR-6722-5p, hsa-miR-6724-5p, hsa-miR-6727-3p, hsa-miR-6728-3p,
hsa-miR-6729-5p, hsa-miR-6731-3p, hsa-miR-6731-5p, hsa-miR-6732-3p, hsa-miR-6733-5p, hsa-miR-6734-3p, hsa-miR-6734-5p, hsa-miR-6736-3p, hsa-miR-6736-5p, hsa-miR-6739-5p, hsa-miR-6741-5p, hsa-miR-6742-3p, hsa-miR-6743-5p, hsa-miR-6746-5p, hsa-miR-6747-3p, hsa-miR-6748-3p, hsa-miR-6749-3p, hsa-miR-6751-3p, hsa-miR-6754-5p, hsa-miR-6755-3p, hsa-miR-6756-3p, hsa-miR-6756-5p, hsa-miR-6757-3p, hsa-miR-6758-3p, hsa-miR-6758-5p,
hsa-miR-6762-5p, hsa-miR-6764-5p, hsa-miR-6765-3p, hsa-miR-6765-5p, hsa-miR-6766-5p, hsa-miR-6769a-5p, hsa-miR-6769b-3p, hsa-miR-6769b-5p, hsa-miR-6771-5p, hsa-miR-6772-5p, hsa-miR-6773-3p, hsa-miR-6773-5p, hsa-miR-6776-5p, hsa-miR-6778-3p, hsa-miR-6778-5p, hsa-miR-6779-5p, hsa-miR-6780a-3p, hsa-miR-6780a-5p, hsa-miR-6780b-3p, hsa-miR-6780b-5p, hsa-miR-6782-3p, hsa-miR-6783-3p, hsa-miR-6783-5p, hsa-miR-6785-5p, hsa-miR-6787-3p,
hsa-miR-6787-5p, hsa-miR-6788-5p, hsa-miR-6791-5p, hsa-miR-6792-5p, hsa-miR-6793-3p, hsa-miR-6794-3p, hsa-miR-6796-3p, hsa-miR-6797-3p, hsa-miR-6797-5p, hsa-miR-6799-5p, hsa-miR-6800-3p, hsa-miR-6801-3p, hsa-miR-6805-5p, hsa-miR-6807-5p, hsa-miR-6808-5p, hsa-miR-6809-5p, hsa-miR-6810-3p, hsa-miR-6811-3p, hsa-miR-6814-5p, hsa-miR-6817-3p, hsa-miR-6818-3p, hsa-miR-6819-3p, hsa-miR-6821-3p, hsa-miR-6825-5p, hsa-miR-6827-3p,
hsa-miR-6828-5p, hsa-miR-6831-5p, hsa-miR-6832-3p, hsa-miR-6832-5p, hsa-miR-6834-5p, hsa-miR-6835-3p, hsa-miR-6836-5p, hsa-miR-6838-5p, hsa-miR-6840-3p, hsa-miR-6841-3p, hsa-miR-6842-3p, hsa-miR-6843-3p, hsa-miR-6845-3p, hsa-miR-6845-5p, hsa-miR-6847-3p, hsa-miR-6848-3p, hsa-miR-6849-3p, hsa-miR-6851-5p, hsa-miR-6852-5p, hsa-miR-6856-5p, hsa-miR-6857-5p, hsa-miR-6858-3p, hsa-miR-6859-5p, hsa-miR-6860, hsa-miR-6861-3p,
hsa-miR-6862-5p, hsa-miR-6864-3p, hsa-miR-6867-3p, hsa-miR-6868-3p, hsa-miR-6869-5p, hsa-miR-6870-5p, hsa-miR-6873-3p, hsa-miR-6873-5p, hsa-miR-6876-5p, hsa-miR-6877-3p, hsa-miR-6878-5p, hsa-miR-6879-3p, hsa-miR-6881-3p, hsa-miR-6882-5p, hsa-miR-6883-5p, hsa-miR-6884-5p, hsa-miR-6885-5p, hsa-miR-6891-5p, hsa-miR-6892-5p, hsa-miR-6893-5p, hsa-miR-6894-3p, hsa-miR-6895-3p, hsa-miR-7-5p, hsa-miR-708-5p, hsa-miR-7106-5p,
hsa-miR-7108-5p, hsa-miR-711, hsa-miR-7110-3p, hsa-miR-7111-3p, hsa-miR-7111-5p, hsa-miR-7113-3p, hsa-miR-7114-5p, hsa-miR-7150, hsa-miR-7151-3p, hsa-miR-7153-3p, hsa-miR-7153-5p, hsa-miR-7158-5p, hsa-miR-7159-3p, hsa-miR-7159-5p, hsa-miR-7160-3p, hsa-miR-7160-5p, hsa-miR-7162-3p, hsa-miR-7515, hsa-miR-761, hsa-miR-765, hsa-miR-767-3p, hsa-miR-769-3p, hsa-miR-769-5p, hsa-miR-770-5p, hsa-miR-7703,
hsa-miR-7845-5p, hsa-miR-7850-5p, hsa-miR-7854-3p, hsa-miR-7856-5p, hsa-miR-7974, hsa-miR-7977, hsa-miR-7978, hsa-miR-802, hsa-miR-8052, hsa-miR-8055, hsa-miR-8061, hsa-miR-8064, hsa-miR-8066, hsa-miR-8069, hsa-miR-8081, hsa-miR-8082, hsa-miR-8084, hsa-miR-8085, hsa-miR-8485, hsa-miR-873-5p, hsa-miR-874-3p, hsa-miR-875-3p, hsa-miR-877-3p, hsa-miR-877-5p, hsa-miR-887-5p,
hsa-miR-889-3p, hsa-miR-889-5p, hsa-miR-892a, hsa-miR-892c-5p, hsa-miR-9-5p, hsa-miR-924, hsa-miR-92a-2-5p, hsa-miR-92a-3p, hsa-miR-92b-3p, hsa-miR-93-3p, hsa-miR-93-5p, hsa-miR-935, hsa-miR-937-5p, hsa-miR-939-3p, hsa-miR-940, hsa-miR-944, hsa-miR-95-5p, hsa-miR-9500, hsa-miR-96-5p, hsa-miR-99a-3p, hsa-miR-99b-3p

microRNA set: protein processing (GO:0016485)
